GO term: cadherin binding
Species: Bos taurus
Database: Gene Ontology annotations
Description: Binding to cadherin, a type I membrane protein involved in cell adhesion.
Identifier: GO:0045296
Parent terms: is a cell adhesion molecule binding
Child terms with annotated genes: cadherin binding involved in cell-cell adhesion (2)
Aspect: molecular function
Evidence codes: IBA biological aspect of ancestor; IEA electronic annotation; ISS sequence or structural similarity

Genes annotated directly (5):
- PTPRM (protein tyrosine phosphatase receptor type M): enables, ISS; IEA
- PTPRB (protein tyrosine phosphatase receptor type B): enables, IBA; IEA
- CDK5R1 (cyclin dependent kinase 5 regulatory subunit 1): enables, ISS
- CTNNB1 (catenin beta 1): enables, IEA; IBA
- JUP (junction plakoglobin): enables, IEA; IBA

Genes annotated directly: enables, IEA (17):
- ARVCF (ARVCF delta catenin family member)
- BMPR2 (bone morphogenetic protein receptor type 2)
- CTNNA1 (catenin alpha 1)
- CTNNA3 (catenin alpha 3)
- CTNNAL1 (catenin alpha like 1)
- FXYD5 (FXYD domain containing ion transport regulator 5)
- KDR (kinase insert domain receptor)
- MMP24 (matrix metallopeptidase 24)
- NDRG1 (N-myc downstream regulated 1)
- NUMB (NUMB endocytic adaptor protein)
- OLFM4 (olfactomedin 4)
- P2RX4 (purinergic receptor P2X 4)
- PROM1 (prominin 1)
- PTPRJ (protein tyrosine phosphatase receptor type J)
- PTPRO (protein tyrosine phosphatase receptor type O)
- PTPRT (protein tyrosine phosphatase receptor type T)
- TBC1D2 (TBC1 domain family member 2)

Genes annotated directly: enables, IBA (20):
- CDH1 (cadherin 1)
- CDH10 (cadherin 10)
- CDH12 (cadherin 12)
- CDH13 (cadherin 13)
- CDH15 (cadherin 15)
- CDH18 (cadherin 18)
- CDH2 (cadherin 2)
- CDH20 (cadherin 20)
- CDH24 (cadherin 24)
- CDH3 (cadherin 3)
- CDH4 (cadherin 4)
- CDH5 (cadherin 5)
- CDH6 (cadherin 6)
- CDH7 (cadherin 7)
- CDHR1 (cadherin related family member 1)
- DCHS1 (dachsous cadherin-related 1)
- DSC1 (desmocollin 1)
- PKP1 (plakophilin 1)
- PKP3 (plakophilin 3)
- PKP4 (plakophilin 4)

Further genes annotated to more specific terms (2):
PPP1CA, EPCAM
